Organism: Homo sapiens
Source: Human Phenotype Ontology gene annotations

Genes with this phenotype in their diseases (6):
- NSD1 (nuclear receptor binding SET domain protein 1): Sotos syndrome (OMIM:117550, 1/1)
- NAA10 (N-alpha-acetyltransferase 10, NatA catalytic subunit): Ogden syndrome (ORPHA:276432, occasional)
- ZFX (zinc finger protein X-linked): intellectual developmental disorder, X-linked, syndromic 37 (OMIM:301118, 2/18)
- NALCN (sodium leak channel, non-selective): Congenital limbs-face contractures-hypotonia-developmental delay syndrome (ORPHA:562528, frequent); congenital contractures of the limbs and face, hypotonia, and developmental delay (OMIM:616266, 14/14)
- MKS1 (MKS transition zone complex subunit 1): Meckel syndrome, type 1 (OMIM:249000, 1/1)
- DDR2 (discoidin domain receptor tyrosine kinase 2): spondyloepimetaphyseal dysplasia-short limb-abnormal calcification syndrome (OMIM:271665, 17/22)

Phenotype: Enlarged naris
Increased aperture of the nostril.
Identifier: HP:0009931
Synonyms: Broad nostril; Dilated nares; Dilated nostril; Enlarged nares; Enlarged nostril; Increased diameter of nares
Parent terms: is a Abnormal nostril morphology
